cellular response to L-arginine
Gallus gallus, Gene Ontology annotations

Any process that results in a change in state or activity of a cell (in terms of movement, secretion, enzyme production, gene expression, etc.) as a result of a L-arginine stimulus.

Identifier: GO:1903577
Parent terms: is a cellular response to amino acid stimulus; is a cellular response to nitrogen compound; is a cellular response to oxygen-containing compound; is a response to L-arginine
Aspect: biological process
Evidence codes: IBA biological aspect of ancestor; IEA electronic annotation

Genes annotated directly (2):
- GATSL2 (GATS protein like 2): involved in, IEA
- GATSL3 (GATS protein like 3): involved in, IBA; IEA
